Organism: Mus musculus
Source: MSigDB 2026.2.Mm, Mammalian Phenotype Ontology

Members (8):
- Lhx3 (LIM homeobox protein 3)
- Slc6a3 (solute carrier family 6 (neurotransmitter transporter, dopamine), member 3)
- Cdk4 (cyclin dependent kinase 4)
- Prop1 (paired like homeodomain factor 1)
- Pou1f1 (POU domain, class 1, transcription factor 1)
- Egr1 (early growth response 1)
- Pitx2 (paired-like homeodomain transcription factor 2)
- Npc1 (NPC intracellular cholesterol transporter 1)

Gene list: MP_ADENOHYPOPHYSIS_HYPOPLASIA
decrease in the number of normal cells in normal arrangement in the adenohypophysis, typically resulting in decreased size
Exact source: MP:0008365
